ionic
Homo sapiens, Harmonizome dataset GeneRIF Biological Term Annotations

Set type: biological term
Association: gene-biological term associations from literature-supported statements describing functions of genes
Measurement: association by literature curation

Genes (51):
ADORA2A, SCN5A, KLK1, TRPM2, VWF, SLC47A2, TFR2, CACNA1A, ADCY10, LYZ, CYP3A4, FFAR1, TLR4, PRKG1, TFRC, CD1B, CYP1A2, RLN1, IL15RA, IAPP, TRPV1, LY96, ADRB2, CAV3, LHCGR,
P2RY11, PRNP, PRL, CFTR, CD1E, PANX1, APP, ATXN1, FFAR2, ADAMTS13, SCN1B, OPRM1, PTPRC, TPCN1, C3, SLC19A1, TP53, PKD1, TF, MBL2, CR2, SLC8A1, TRPM7, FFAR3, SLC47A1,
ALB
